Organism: Homo sapiens
Source: MSigDB 2026.2.Hs, Human Phenotype Ontology

Members (75):
- ATP6V0A2 (ATPase H+ transporting V0 subunit a2)
- BACH2 (BACH transcriptional regulator 2)
- BRWD1 (bromodomain and WD repeat domain containing 1)
- CASP8 (caspase 8)
- CCDC39 (coiled-coil domain 39 molecular ruler complex subunit)
- CCDC40 (coiled-coil domain 40 molecular ruler complex subunit)
- CCNO (cyclin O)
- CFAP221 (cilia and flagella associated protein 221)
- CFAP298 (cilia and flagella associated protein 298)
- CFAP300 (cilia and flagella associated protein 300)
- CFAP74 (cilia and flagella associated protein 74)
- CFTR (CF transmembrane conductance regulator)
- CLPB (ClpB family mitochondrial disaggregase)
- CLXN (calaxin)
- CTNNBL1 (catenin beta like 1)
- DAW1 (dynein assembly factor with WD repeats 1)
- DNAAF1 (dynein axonemal assembly factor 1)
- DNAAF11 (dynein axonemal assembly factor 11)
- DNAAF19 (dynein axonemal assembly factor 19)
- DNAAF2 (dynein axonemal assembly factor 2)
- DNAAF3 (dynein axonemal assembly factor 3)
- DNAAF4 (dynein axonemal assembly factor 4)
- DNAAF5 (dynein axonemal assembly factor 5)
- DNAAF6 (dynein axonemal assembly factor 6)
- DNAH1 (dynein axonemal heavy chain 1)
- DNAH11 (dynein axonemal heavy chain 11)
- DNAH5 (dynein axonemal heavy chain 5)
- DNAH7 (dynein axonemal heavy chain 7)
- DNAH9 (dynein axonemal heavy chain 9)
- DNAI1 (dynein axonemal intermediate chain 1)
- DNAI2 (dynein axonemal intermediate chain 2)
- DNAJB13 (DnaJ heat shock protein family (Hsp40) member B13)
- DNAL1 (dynein axonemal light chain 1)
- DOCK8 (dedicator of cytokinesis 8)
- DRC1 (dynein regulatory complex subunit 1)
- DRC2 (dynein regulatory complex subunit 2)
- DRC4 (dynein regulatory complex subunit 4)
- ELANE (elastase, neutrophil expressed)
- FOXJ1 (forkhead box J1)
- GAS2L2 (growth arrest specific 2 like 2)
- GFI1 (growth factor independent 1 transcriptional repressor)
- HYDIN (HYDIN axonemal central pair apparatus protein)
- LRRC56 (leucine rich repeat containing 56)
- MCIDAS (multiciliate differentiation and DNA synthesis associated cell cycle protein)
- NBN (nibrin)
- NEK10 (NIMA related kinase 10)
- NFKB1 (nuclear factor kappa B subunit 1)
- NME5 (NME/NM23 family member 5)
- NME8 (NME/NM23 family member 8)
- ODAD1 (outer dynein arm docking complex subunit 1)
- ODAD2 (outer dynein arm docking complex subunit 2)
- ODAD3 (outer dynein arm docking complex subunit 3)
- ODAD4 (outer dynein arm docking complex subunit 4)
- OFD1 (OFD1 centriole and centriolar satellite protein)
- PIK3CD (phosphatidylinositol-4,5-bisphosphate 3-kinase catalytic subunit delta)
- PIK3CG (phosphatidylinositol-4,5-bisphosphate 3-kinase catalytic subunit gamma)
- PLCG2 (phospholipase C gamma 2)
- PTCRA (pre T cell antigen receptor alpha)
- RNU6ATAC (RNA, U6atac small nuclear)
- RPGR (retinitis pigmentosa GTPase regulator)
- RSPH1 (radial spoke head component 1)
- RSPH3 (radial spoke head 3)
- RSPH4A (radial spoke head component 4A)
- RSPH9 (radial spoke head component 9)
- SPAG1 (sperm associated antigen 1)
- SPEF2 (sperm flagellar and cilia associated 2)
- SRP19 (signal recognition particle 19)
- STAT3 (signal transducer and activator of transcription 3)
- STK36 (serine/threonine kinase 36)
- TCIRG1 (T cell immune regulator 1, ATPase H+ transporting V0 subunit a3)
- TFRC (transferrin receptor)
- TNFRSF13B (TNF receptor superfamily member 13B)
- TRAF3 (TNF receptor associated factor 3)
- TTC12 (tetratricopeptide repeat domain 12)
- ZMYND10 (zinc finger MYND-type containing 10)

Gene list: HP_RECURRENT_SINOPULMONARY_INFECTIONS
Recurrent sinopulmonary infections. An increased susceptibility to infections involving both the paranasal sinuses and the lungs, as manifested by a history of recurrent sinopulmonary infections. [https://orcid.org/0000-0002-0736-9199]
Exact source: HP:0005425
